Organism: Homo sapiens
Source: Enrichr library PFOCR Pathways 2023
Set type: genes read from a pathway figure of a published paper
Resource: https://pfocr.wikipathways.org/

Genes (9):
- CD14 (CD14 molecule)
- LBP (lipopolysaccharide binding protein)
- IRF8 (interferon regulatory factor 8)
- IRF3 (interferon regulatory factor 3)
- TLR6 (toll like receptor 6)
- TLR2 (toll like receptor 2)
- TLR1 (toll like receptor 1)
- TLR4 (toll like receptor 4)
- IL18 (interleukin 18)

Set: PMC4925815 F1
Study: PMC4925815
